Organism: Homo sapiens
Source: DSigDB
Evidence: PubChem bioassay activity

Targets (3):
- STK33 (serine/threonine kinase 33)
- POLK (DNA polymerase kappa): Potency 31.6228 uM
- TDP1 (tyrosyl-DNA phosphodiesterase 1): Potency 3.2643 uM; Potency 3.6626 uM

Compound: 9-Acridinamine
